Gene set: KCNA5
Species: Homo sapiens
Database: Harmonizome dataset Pathway Commons Protein-Protein Interactions
Description: potassium channel, voltage gated shaker related subfamily A, member 5. Potassium channels represent the most complex class of voltage-gated ino channels from both functional and structural standpoints. Their diverse functions include regulating neurotransmitter release, heart rate, insulin secretion, neuronal excitability, epithelial electrolyte transport, smooth muscle contraction, and cell volume. Four sequence-related potassium channel genes - shaker, shaw, shab, and shal - have been identified in Drosophila, and each has been shown to have human homolog(s). This gene encodes a member of the potassium channel, voltage-gated, shaker-related subfamily. This member contains six membrane-spanning domains with a shaker-type repeat in the fourth segment. It belongs to the delayed rectifier class, the function of which could restore the resting membrane potential of beta cells after depolarization and thereby contribute to the regulation of insulin secretion. This gene is intronless, and the gene is clustered with genes KCNA1 and KCNA6 on chromosome 12. Defects in this gene are a cause of familial atrial fibrillation type 7 (ATFB7). [provided by RefSeq, May 2012] (NCBI Entrez Gene Database, 3741)
Link: http://www.ncbi.nlm.nih.gov/gene/3741
Set type: interacting protein
Association: protein-protein associations from low-throughput or high-throughput protein-protein interaction data
Measurement: association by data aggregation

Genes (33):
KCNAB2, SUMO3, UBE2I, HSP90AB1, PRKCA, RAB5A, KCNA3, SIRT1, FHL1, SRC, TNK2, RACK1, PRKCQ, HSP90AA1, SUMO2, ACTN2, KCNAB1, DLG4, FYN, PTPRE, PRKCB, SNTA1, DYNC1I1, KCNA4, RAB4A,
CAV1, RPS27A, DCTN2, KCNA2, DLG1, SUMO1, TFRC, ERBIN
